Organism: Homo sapiens
Source: ChEA3 tissue library, brain
Content: genes co-expressed with the factor in samples of this tissue

Co-expressed genes (300):
AC108479.2 C1QL4 EVX1 DPYSL3 ROBO3 TRIM49D2 RP11-378J18.10 RAD17P2 MAB21L2 MAB21L1 RP11-109N23.6 GPC2 NKX1-1 TUBB2B SCRT2 EBF3 SKOR2 DUX4L26 ATOH1 RP11-122L4.2 KIF21B ARHGAP33 CATSPERT IGLON5 LHX1
LHX9 SEMA6C UQCRBP1 SBK1 RGMB TUBB3 PLPPR3 CCDC178 CELSR3 MAP6 DPYSL5 EFNA2 APC2 NNAT AKR1C4 VANGL2 DCHS1 GRIN2D CELF3 RP11-478C6.4 GOLGA2P7 ZMIZ1 CRMP1 MLLT10P1 DCC
GNG2 MATCAP1 EIF4G2 TUBB FNBP1L IGSF3 INA CRABP1 EEF2 DDX17 DISP3 CACNA1H CTD-2313N18.7 B4GALNT4 RP11-613G13.1 PRRC2B PTPRS CHD3 FAAP100 ADAMTS10 RAI1 MAGED4B KDM6B ADAMTS7 H1-0
TTYH3 HSPE1P13 ADGRF5P1 CNTFR DOT1L KIRREL2 SMPD3 CACNG4 FBN3 PLXNA1 MAGED4 GMIP WASH5P SLC25A29 TRIM67 AFDN DBN1 PRRC2A NCAM1 LLGL1 MAST2 SREBF2 MYT1 PLXNA3 POU4F2
ILF3 BAG6 AGRN LAMTOR3 CARMIL3 NREP CDH24 UBA1 CYP26B1 WSB1 WDR6 CTD-2575K13.6 PBX3 NLGN2 MAZ RP11-274B21.13 ACTG1 MMP15 PLCG1 SPMAP1 CAMSAP3 ANO8 AC012362.3 ZBTB12 TOP2B
DDX39B TNRC18 TRIM28 LDB1 MN1 SLC35E2B IGFBPL1 SEMA3F MTCO1P3 STRN4 RP5-966M1.7 EVL CCL26 PRRT4 DNER CYTH2 SRRM2 WDR82 RBFOX2 DMPK NOVA2 AFAP1 RGS8 NSG2 PCBP4
PPP1R18 ADCY6 FSCN1 ST8SIA2 MARCKSL1 LENG8 CNR1 NUMA1 L1CAM CACNA2D2 SHD GPSM1 CAV3 VAT1 CNTN2 AC009950.1 ZFTA NSG1 FBXL19 PID1 GPRIN1 PODXL2 GTF2IP4 ATAT1 MEGF6
ADGRG1 RP11-242D8.2 PKIA NKAIN1 CCDC78 HCN3 SKOR1 EEF1G FRMD4A NXPH4 DDR1 NYNRIN SRC EFNB3 SH3PXD2B FAM171A2 TMEM168 PAX2 MAPK8 TET3 SRRM1P2 TMEM132A SF3A2 POLR2A LTBP4
GPR45 FASN GTF2I MVB12B BARHL1 LRRC55 GRAMD1A BASP1 NOTCH3 YWHAQ CELSR2 TNPO1 BAHCC1 PLXNB2 DPYSL4 NES ATXN2L PTOV1 GSTA7P RP11-848G14.2 SLC6A5 MEIS3 TMEFF1 AP2B1 AUTS2
SLC44A2 CEP170 UBD TLCD3B CUL7 CCNL2 CRACD IFT140 USP32P3 NOTCH1 PRR12 FADS2 SEPTIN3 CNOT12 TWIST2 COL26A1 TIA1 NEO1 CREBZF SORCS2 H1-10 EEF1DP5 ZSWIM4 CSNK1E GPR173
MICAL1 GIGYF1 TSSK5P LMBR1L CD24 DLG5 PRR36 HNRNPK RALGPS1 DRAXIN TBC1D16 ABL1 PHF21B SRCAP NONO MTCL2 PLXNB1 ZMIZ2 VASH1 HMGCS1 KB-1269D1.8 EPB41 TIGD4 PRKCSH GOLPH3L
ZNF316 PTPRF ZNF736 ZNF532 AKT1 HNRNPA0 PBX2 SMARCA4 CPXM1 ZNF618 MAGED1 PTGER3 CCAR2 DCAF7 GNG10P1 EPHB2 PHF2 PANK3 GLYCTK SLC9A3 RPL9P31 HNRNPL PLEKHG2 RNF44 SHOX2

Transcription factor: EVX2 (even-skipped homeobox 2)
